Human rhinovirus A22 1B
Homo sapiens, Enrichr library Virus-Host PPI P-HIPSTer 2020

Set type: human proteins that interact, or are predicted to interact, with a virus or viral protein
Resource: http://phipster.org/

Genes (27):
- SRC (SRC proto-oncogene, non-receptor tyrosine kinase)
- CSMD3 (CUB and Sushi multiple domains 3)
- YWHAZ (tyrosine 3-monooxygenase/tryptophan 5-monooxygenase activation protein zeta)
- ITGA4 (integrin subunit alpha 4)
- YWHAE (tyrosine 3-monooxygenase/tryptophan 5-monooxygenase activation protein epsilon)
- YWHAG (tyrosine 3-monooxygenase/tryptophan 5-monooxygenase activation protein gamma)
- SFN (stratifin)
- STAT1 (signal transducer and activator of transcription 1)
- CD46 (CD46 molecule)
- ELAVL1 (ELAV like RNA binding protein 1)
- APP (amyloid beta precursor protein)
- BAG3 (BAG cochaperone 3)
- VCAM1 (vascular cell adhesion molecule 1)
- BRCA1 (BRCA1 DNA repair associated)
- CSNK2A1 (casein kinase 2 alpha 1)
- FN1 (fibronectin 1)
- SELP (selectin P)
- YWHAH (tyrosine 3-monooxygenase/tryptophan 5-monooxygenase activation protein eta)
- SVEP1 (sushi, von Willebrand factor type A, EGF and pentraxin domain containing 1)
- NPM1 (nucleophosmin 1)
- CSMD1 (CUB and Sushi multiple domains 1)
- YWHAQ (tyrosine 3-monooxygenase/tryptophan 5-monooxygenase activation protein theta)
- GRB2 (growth factor receptor bound protein 2)
- STAT3 (signal transducer and activator of transcription 3)
- YWHAB (tyrosine 3-monooxygenase/tryptophan 5-monooxygenase activation protein beta)
- CD55 (CD55 molecule (Cromer blood group))
- ICAM1 (intercellular adhesion molecule 1)
